calcium ion sensor activity
Caenorhabditis elegans, Gene Ontology annotations

Binding to and responding, e.g. by conformational change, to changes in the cellular level of calcium ions (Ca2+).

Identifier: GO:0061891
Parent terms: is a metal ion sensor activity
Aspect: molecular function
Evidence codes: IBA biological aspect of ancestor; IMP mutant phenotype

Genes annotated directly (2):
- snt-1 (C2 domain-containing protein;Synaptotagmin-1): enables, IMP PMID:29760174; IBA
- snt-3 (C2 domain-containing protein): enables, IMP PMID:33570571; IBA

Genes annotated directly: enables, IBA (9):
- cla-1 (Protein clarinet)
- T27E4.1 (C2 domain-containing protein)
- sue-1 (C2 domain-containing protein)
- snt-4 (C2 domain-containing protein)
- snt-7 (C2 domain-containing protein)
- snt-6 (C2 domain-containing protein)
- snt-2 (Synaptotagmin 2)
- DH11.5 (C2 domain-containing protein)
- snt-5 (C2 domain-containing protein)
